Gene set: Recycling of bile acids and salts
Species: Homo sapiens
Database: Harmonizome dataset Reactome Pathways
Link: http://www.reactome.org/PathwayBrowser/#/R-HSA-159418
Set type: pathway
Association: protein-pathway associations from curated pathways
Measurement: association by literature curation

Genes (15):
- ABCB11 (ATP binding cassette subfamily B member 11)
- ALB (albumin)
- SLCO1A2 (solute carrier organic anion transporter family member 1A2)
- NR1H4 (nuclear receptor subfamily 1 group H member 4)
- SLC10A1 (solute carrier family 10 member 1)
- FABP6 (fatty acid binding protein 6)
- NCOA2 (nuclear receptor coactivator 2)
- ABCC3 (ATP binding cassette subfamily C member 3)
- BAAT (bile acid-CoA:amino acid N-acyltransferase)
- NCOA1 (nuclear receptor coactivator 1)
- SLC27A5 (solute carrier family 27 member 5)
- RXRA (retinoid X receptor alpha)
- SLCO1B1 (solute carrier organic anion transporter family member 1B1)
- SLCO1B3 (solute carrier organic anion transporter family member 1B3)
- SLC10A2 (solute carrier family 10 member 2)
